Organism: Mus musculus
Source: Mouse Genome Informatics, Mammalian Phenotype annotations of single-gene genotypes

Genes whose perturbation gives this phenotype (6):
- C9orf72 (C9orf72, member of C9orf72-SMCR8 complex): C9orf72<tm1Lagi>/C9orf72<tm1Lagi> PMID:27112497
- Ctnnb1 (catenin beta 1): Ctnnb1<tm1(Nfkbia)Rsu>/Ctnnb1<+> PMID:11585809
- Prkch (protein kinase C, eta): Prkch<tm1.2Gasc>/Prkch<tm1.2Gasc> PMID:22155788
- Ptger1 (prostaglandin E receptor 1 (subtype EP1)): Ptger1<tm1Sna>/Ptger1<tm1Sna> PMID:17967902
- Tbxa2r (thromboxane A2 receptor): Tbxa2r<tm1Sna>/Tbxa2r<tm1Sna> PMID:12778172
- Tnfsf11 (tumor necrosis factor (ligand) superfamily, member 11): Tnfsf11<tm1Ywc>/Tnfsf11<tm1Ywc> PMID:11085748

Further genes annotated to more specific terms (14):
- Cdkn1a (cyclin dependent kinase inhibitor 1A)
- Cxcr2 (C-X-C motif chemokine receptor 2)
- Cxcr5 (C-X-C motif chemokine receptor 5)
- Ikzf1 (IKAROS family zinc finger 1)
- Il6st (interleukin 6 signal transducer)
- Il7 (interleukin 7)
- Lta (lymphotoxin A)
- Ltb (lymphotoxin B)
- Map3k14 (mitogen-activated protein kinase kinase kinase 14)
- Nfkb2 (nuclear factor of kappa light polypeptide gene enhancer in B cells 2, p49/p100)
- Polb (polymerase (DNA directed), beta)
- Rag2 (recombination activating gene 2)
- Tnf (tumor necrosis factor)
- Traf3ip2 (TRAF3 interacting protein 2)

Phenotype: abnormal cervical lymph node morphology
any structural anomaly of the lymph nodes found near the neck and shoulders
Identifier: MP:0002351
Parent terms: is a abnormal peripheral lymph node morphology
Child terms with annotated genes: enlarged cervical lymph nodes (8); absent cervical lymph nodes (9); small cervical lymph nodes (1)
